# voltage-gated channel activity

Organism: Gallus gallus
Source: Gene Ontology annotations
Aspect: molecular function
Evidence codes: IEA electronic annotation

Enables the transmembrane transfer of a solute by a channel whose open state is dependent on the voltage across the membrane in which it is embedded.

Genes annotated directly: enables, IEA (6):
A0A8V1A3E0 CALHM1 CALHM3 CALHM6 CATSPER4 TPCN2

Further genes annotated to more specific terms (141):
- A0A3Q2UC75
- A0A8V0XEZ3
- A0A8V0YJ84
- A0A8V0YMA3
- A0A8V0ZVR1
- A0A8V1A1B4
- A0A8V1A2M7
- ANO1 (anoctamin 1)
- ANO6 (anoctamin 6)
- ANXA2 (annexin A2)
- CACHD1 (cache domain containing 1)
- CACNA1A
- CACNA1B (calcium voltage-gated channel subunit alpha1 B)
- CACNA1C (calcium voltage-gated channel subunit alpha1 C)
- CACNA1D (calcium voltage-gated channel subunit alpha1 D)
- CACNA1E (calcium voltage-gated channel subunit alpha1 E)
- CACNA1F (calcium voltage-gated channel subunit alpha1 F)
- CACNA1G (calcium voltage-gated channel subunit alpha1 G)
- CACNA1H (calcium voltage-gated channel subunit alpha1 H)
- CACNA1I (calcium voltage-gated channel subunit alpha1 I)
- CACNA1S (calcium voltage-gated channel subunit alpha1 S)
- CACNA2D1 (calcium voltage-gated channel auxiliary subunit alpha2delta 1)
- CACNA2D2 (calcium voltage-gated channel auxiliary subunit alpha2delta 2)
- CACNA2D3 (calcium voltage-gated channel auxiliary subunit alpha2delta 3)
- CACNB1 (calcium voltage-gated channel auxiliary subunit beta 1)
- CACNB2 (calcium voltage-gated channel auxiliary subunit beta 2)
- CACNB4 (calcium voltage-gated channel auxiliary subunit beta 4)
- CACNG1 (calcium voltage-gated channel auxiliary subunit gamma 1)
- CACNG2 (calcium voltage-gated channel auxiliary subunit gamma 2)
- CACNG3 (calcium voltage-gated channel auxiliary subunit gamma 3)
- CACNG4 (calcium voltage-gated channel auxiliary subunit gamma 4)
- CLCN1 (chloride voltage-gated channel 1)
- CLCN2 (chloride voltage-gated channel 2)
- CLCN4 (chloride voltage-gated channel 4)
- CLCN5 (chloride voltage-gated channel 5)
- CLCN6 (chloride voltage-gated channel 6)
- CLCNKB (chloride voltage-gated channel Kb)
- CNGA2 (cyclic nucleotide gated channel subunit alpha 2)
- CNGA3 (cyclic nucleotide gated channel alpha 3)
- GPHRB (golgi pH regulator B)
- GRIN1 (glutamate ionotropic receptor NMDA type subunit 1)
- GRIN2A (glutamate ionotropic receptor NMDA type subunit 2A)
- GRIN2B (glutamate ionotropic receptor NMDA type subunit 2B)
- GRIN2C (glutamate ionotropic receptor NMDA type subunit 2C)
- GRIN3A (glutamate ionotropic receptor NMDA type subunit 3A)
- GRIN3B (glutamate ionotropic receptor NMDA type subunit 3B)
- GRM7 (glutamate metabotropic receptor 7)
- HCN1 (hyperpolarization activated cyclic nucleotide gated potassium channel 1)
- HCN2 (hyperpolarization activated cyclic nucleotide gated potassium and sodium channel 2)
- HCN3 (hyperpolarization activated cyclic nucleotide gated potassium channel 3)
- HCN4 (hyperpolarization activated cyclic nucleotide gated potassium channel 4)
- HVCN1 (hydrogen voltage gated channel 1)
- KCNA1 (potassium voltage-gated channel subfamily A member 1)
- KCNA10 (potassium voltage-gated channel subfamily A member 10)
- KCNA2 (potassium voltage-gated channel subfamily A member 2)
- KCNA3 (potassium voltage-gated channel subfamily A member 3)
- KCNA4 (potassium voltage-gated channel subfamily A member 4)
- KCNA6 (potassium voltage-gated channel subfamily A member 6)
- KCNAB1 (potassium voltage-gated channel subfamily A member regulatory beta subunit 1)
- KCNAB2 (potassium voltage-gated channel subfamily A regulatory beta subunit 2)
- KCNB1 (potassium voltage-gated channel subfamily B member 1)
- KCNB2 (potassium voltage-gated channel subfamily B member 2)
- KCNC1 (potassium voltage-gated channel subfamily C member 1)
- KCNC2 (potassium voltage-gated channel subfamily C member 2)
- KCNC4 (potassium voltage-gated channel, Shaw-related subfamily, member 4)
- KCND2 (potassium voltage-gated channel subfamily D member 2)
- KCND3 (potassium voltage-gated channel subfamily D member 3)
- KCNE1 (potassium voltage-gated channel subfamily E regulatory subunit 1)
- KCNE2 (potassium voltage-gated channel subfamily E regulatory subunit 2)
- KCNE3 (potassium voltage-gated channel subfamily E regulatory subunit 3)
- KCNE4 (potassium voltage-gated channel subfamily E regulatory subunit 4)
- KCNE5 (potassium voltage-gated channel subfamily E regulatory subunit 5)
- KCNF1 (potassium voltage-gated channel modifier subfamily F member 1)
- KCNG1 (potassium voltage-gated channel modifier subfamily G member 1)
- KCNG2 (potassium voltage-gated channel modifier subfamily G member 2)
- KCNG3 (potassium voltage-gated channel modifier subfamily G member 3)
- KCNG4 (potassium voltage-gated channel modifier subfamily G member 4)
- KCNH1 (potassium voltage-gated channel subfamily H member 1)
- KCNH2 (potassium voltage-gated channel subfamily H member 2)
- KCNH5 (potassium voltage-gated channel subfamily H member 5)
- KCNH6 (potassium voltage-gated channel subfamily H member 6)
- KCNH7 (potassium voltage-gated channel subfamily H member 7)
- KCNH8 (potassium voltage-gated channel subfamily H member 8)
- KCNIP2 (potassium voltage-gated channel interacting protein 2)
- KCNJ1 (potassium inwardly rectifying channel subfamily J member 1)
- KCNJ11 (potassium inwardly rectifying channel subfamily J member 11)
- KCNJ12 (Potassium inwardly rectifying channel subfamily J member 12)
- KCNJ13 (Potassium inwardly rectifying channel subfamily J member 13)
- KCNJ15 (potassium inwardly rectifying channel subfamily J member 15)
- KCNJ16 (potassium inwardly rectifying channel subfamily J member 16)
- KCNJ2 (Potassium inwardly rectifying channel subfamily J member 2)
- KCNJ3 (Potassium inwardly rectifying channel subfamily J member 3)
- KCNJ4 (Potassium inwardly rectifying channel subfamily J member 4)
- KCNJ5 (Potassium inwardly rectifying channel subfamily J member 5)
- KCNJ6 (potassium inwardly rectifying channel subfamily J member 6)
- KCNJ8 (Potassium inwardly rectifying channel subfamily J member 8)
- KCNK10 (potassium two pore domain channel subfamily K member 10)
- KCNK12 (potassium two pore domain channel subfamily K member 12)
- KCNK13 (potassium two pore domain channel subfamily K member 13)
- KCNK16 (potassium two pore domain channel subfamily K member 16)
- KCNK17 (potassium two pore domain channel subfamily K member 17)
- KCNK18 (potassium two pore domain channel subfamily K member 18)
- KCNK2 (potassium two pore domain channel subfamily K member 2)
- KCNK3 (potassium two pore domain channel subfamily K member 3)
- KCNK4 (potassium channel, subfamily K, member 4)
- KCNK5 (potassium two pore domain channel subfamily K member 5)
- KCNK7 (potassium two pore domain channel subfamily K member 7)
- KCNK9 (potassium two pore domain channel subfamily K member 9)
- KCNMA1 (potassium calcium-activated channel subfamily M alpha 1)
- KCNN1 (potassium calcium-activated channel subfamily N member 1)
- KCNN3 (potassium calcium-activated channel subfamily N member 3)
- KCNQ1 (potassium voltage-gated channel subfamily Q member 1)
- KCNQ2 (potassium voltage-gated channel subfamily Q member 2)
- KCNQ3 (potassium voltage-gated channel subfamily Q member 3)
- KCNQ4 (potassium voltage-gated channel subfamily Q member 4)
- KCNQ5 (potassium voltage-gated channel subfamily Q member 5)
- KCNS1 (potassium voltage-gated channel modifier subfamily S member 1)
- KCNS2 (potassium voltage-gated channel modifier subfamily S member 2)
- KCNS3 (potassium voltage-gated channel modifier subfamily S member 3)
- KCNT1 (potassium sodium-activated channel subfamily T member 1)
- KCNT2 (potassium sodium-activated channel subfamily T member 2)
- KCNV1 (potassium voltage-gated channel modifier subfamily V member 1)
- KCNV2 (potassium voltage-gated channel modifier subfamily V member 2)
- LOC107050029 (serine/arginine repetitive matrix protein 1-like)
- LOC107055327 (potassium voltage-gated channel subfamily V member 2-like)
- LOC428244 (G protein-activated inward rectifier potassium channel 4-like)
- LOC429785 (G protein-activated inward rectifier potassium channel 1-like)
- LRRC26 (leucine rich repeat containing 26)
- LRRC52 (leucine rich repeat containing 52)
- LRRC55 (leucine rich repeat containing 55)
- NCS1 (neuronal calcium sensor 1)
- NTRK2 (neurotrophic receptor tyrosine kinase 2)
- SNAP25 (synaptosome associated protein 25)
- TMC1 (transmembrane channel like 1)
- TMC2 (transmembrane channel like 2)
- TMEM37 (transmembrane protein 37)
- TMEM43 (transmembrane protein 43)
- TMEM87B (transmembrane protein 87B)
- VDAC1 (voltage dependent anion channel 1)
- VDAC2 (voltage dependent anion channel 2)
- VDAC3 (voltage dependent anion channel 3)

Identifier: GO:0022832
Parent terms: is a gated channel activity
Child terms with annotated genes: voltage-gated monoatomic ion channel activity (144)
